Gene list: Echovirus E27 VP1
Species: Homo sapiens
Database: Enrichr library Virus-Host PPI P-HIPSTer 2020
Set type: human proteins that interact, or are predicted to interact, with a virus or viral protein
Resource: http://phipster.org/

Genes (47):
STAT1, FBLN7, YWHAQ, ATM, YWHAE, LILRB2, SUSD4, NPM1, ARHGEF4, EP300, CD55, YWHAG, YWHAZ, FASLG, CSMD3, VARS1, CSNK2A1, LILRB1, YWHAH, CSMD2, CSNK2A2, BAG3, UBD, CFHR1, GABBR1,
STAT3, CFHR3, C4BPB, CD8A, SRPK2, SRC, PFAS, SEZ6L2, YWHAB, CD46, DIAPH1, RAD23B, CSMD1, CFHR2, SFN, EZR, FN1, GRB2, UBC, SVEP1, ICAM1, VCAM1
